Organism: Homo sapiens
Source: Probes & Drugs

Targets (6):
- RORC (RAR related orphan receptor C): biochemical pActivity 5.35
- PHKA2 (phosphorylase kinase regulatory subunit alpha 2): biochemical pActivity 4.7
- ALDH1A1 (aldehyde dehydrogenase 1 family member A1): biochemical pActivity 4.4
- KDM4E (lysine demethylase 4E): biochemical pActivity 4.4
- NPC1 (NPC intracellular cholesterol transporter 1): biochemical pActivity 6.3
- RAB9A (RAB9A, member RAS oncogene family): biochemical pActivity 6.4

Compound: PD227940
